# regulation of neuron maturation

Organism: Sus scrofa
Source: Gene Ontology annotations
Aspect: biological process
Evidence codes: IEA electronic annotation

Any process that modulates the frequency, rate or extent of neuron maturation, the process leading to the attainment of the full functional capacity of a neuron. This process is independent of morphogenetic change.

Genes annotated directly (1):
- LRRK2 (leucine rich repeat kinase 2): involved in, IEA

Further genes annotated to more specific terms (2):
- EDNRB (endothelin receptor type B)
- MAP3K13 (mitogen-activated protein kinase kinase kinase 13)

Identifier: GO:0014041
Parent terms: is a regulation of neuron differentiation; is a regulation of cell maturation
Regulates: regulates neuron maturation
Child terms with annotated genes: positive regulation of neuron maturation (1); negative regulation of neuron maturation (1)
